Gene set: 18163890-Table2
Species: Homo sapiens
Database: Harmonizome dataset GeneSigDB Published Gene Signatures
Study: PMID:18163890
Link: http://genesigdb.org/genesigdb/signaturedetail.jsp?signatureId=18163890-Table2
Set type: PubMedID
Association: gene-PubMedID associations by PubMedID of publication reporting gene signature
Measurement: association by data aggregation

Genes (21):
MTM1, GCHFR, UGDH, NINJ1, ATP7B, NQO2, COL21A1, AKAP1, ETNPPL, PKP2, MPP1, ACY1, PPP1R1A, ABCB1, HPGD, JUP, LRP2, RBKS, CFI, TM4SF5, OGG1
